Set: Breast MCF-7 BTO:0000093 P003362
Species: Homo sapiens
Database: Enrichr library ProteomicsDB 2020
Set type: proteins with high abundance in a cell line or tissue by mass spectrometry
Resource: https://www.proteomicsdb.org/

Genes (415):
PAFAH1B3, LMTK2, PMPCA, NHERF1, UQCRH, NUDT8, REST, SMARCAL1, GTF2IRD1, RAB5C, NDUFA12, ESYT1, AHDC1, SUMO1, LRPPRC, COX5A, TRMT5, TSFM, RCE1, RAB40C, VAPB, EBAG9, BNIP1, VMA22, EPC1,
EPPK1, MMAB, ZNRF1, GTF2I, SLC37A4, CISD2, HMGB1, CSDE1, LEO1, DCXR, TRIM28, DERL2, RAB5A, PGRMC1, TMTC3, HSCB, TNRC18, PIK3C2G, UBE2T, COX5B, ETFA, TNPO2, ABAT, SULT2B1, HGFAC,
AIFM1, MOGS, SLC27A3, MTHFD1, C5orf15, LYRM4, DARS2, OPA1, FYCO1, MREG, PC, CD9, AP1S1, HDHD3, BOLA1, TCHH, NRAS, GOLGA5, FAAH2, DOLK, CDK4, NDUFS6, TMED9, TRAP1, DLG1,
TIMM17A, GLRX5, CBFA2T2, COX4I1, MANSC1, GCSH, MPP2, PHF21A, LIN7A, GFRA1, FIS1, TIMM8A, CPAP, RAB25, PPIF, SRCAP, POP1, NOL3, SUPT4H1, MEST, DOP1B, NDUFA13, STARD13, MOB1A, PDF,
CLDN3, LPIN3, CS, LATS1, XRCC5, ECI1, PRDX3, HMGB2, NUDT21, PSPC1, KDM6A, CLPTM1, MACROD1, SSBP1, FAAP100, ACO2, DNAJC15, GDPD3, CHCHD5, SENP6, PFDN6, TCEA3, BTF3, BCOR, TTC31,
TNRC6C, FAHD1, CACYBP, SLC7A5, DNAJC19, KCTD15, LARP6, HID1, CYC1, EMC2, MSRB2, HIGD2A, MGAT5, FKBP4, SH2D3A, XPNPEP3, SYTL2, FAR1, PPIC, SPTBN2, TRANK1, IRF2BPL, UBL3, CPT1A, TMPO,
NDEL1, COQ6, SPCS2, CSPP1, LMAN2, HSD17B4, BDH1, SFXN1, KRT79, GRPEL2, GET3, ITGB8, HSPB1, GANAB, NAT14, SYNJ2BP, SLC25A3, ASPDH, RALGAPA2, BPHL, CCDC47, TRPS1, RHOB, HSPD1, SND1,
NDUFB9, GOLGA1, PTRH2, ANP32B, GRPEL1, SEMA4C, PDCD6, COQ7, GNPNAT1, SLC25A11, ZFPL1, NHERF2, EDEM3, ATP5F1B, TTC21B, THNSL1, MCM3, FBXO11, TPI1, SLC25A1, HSPA9, DECR2, ADAT1, CA12, BCL2L12,
RABIF, NPEPPS, ZBTB2, HMGB3, ISOC2, SLC25A29, PTPMT1, UQCRC1, PFDN5, SLC25A6, TSPAN10, CAND1, MMGT1, HSP90AA1, HADH, TMED10, ARMC7, MCCC2, SDHAF2, ROGDI, ABCA13, DEPDC7, NR2C2AP, BCAP31, DHTKD1,
ISCA2, PACSIN3, VDAC1, VDAC2, GSTZ1, LRRC59, SFPQ, ABHD11, CKMT1B, ACOT13, PIAS4, RAB14, CYB5A, MTCH2, REEP5, PRDX2, CAMLG, L2HGDH, TUSC3, TRERF1, NAGLU, C9orf43, CTNNA1, DLD, BNIP3L,
U2AF1, SUOX, KATNB1, UQCRC2, RAB21, SCO1, INPP4B, NDUFB11, ATP12A, RMDN1, UNG, IDH2, SREBF2, TLCD1, COQ3, SLC25A5, POLE4, AP1G1, CBX3, ORMDL2, BCAT2, CTNNA2, FASN, RMI2, MPDU1,
YWHAG, SLC3A2, SFT2D3, MDH2, DNLZ, THEM6, ISOC1, SUPT6H, SS18L2, REEP6, MCM7, FKBP3, RAB1B, TRAPPC6A, RAB7A, ARMC10, KDELR2, CASZ1, CDC42, C8orf82, PAM16, LYST, TFRC, PDGFRB, ATP5F1A,
TXNDC15, HINT2, SCRIB, DCTPP1, KRT18, ANP32A, CD276, EVI5, TSEN34, USP8, ETFB, PXMP4, PLXNA2, SNX14, BCAM, RTN2, USP32, SPR, MT-CO2, SIK2, CMC1, ARK2N, SSR4, MCL1, PPDPF,
HSPB8, HAX1, TMEM223, PUS7, KRT19, ALKBH4, SYNGR2, SEZ6L2, ARHGAP39, SRPRB, SLC25A32, SLC25A13, TMX1, PTMS, CYB5R1, NEFM, TMED1, TACO1, ZNF217, PPIB, CRIP2, ECH1, KPNB1, DYM, RPS6KB1,
ANP32E, CISD3, CLMN, SLC35B2, TIMCC, PPA2, BNIP3, WDR81, TRIM33, MCM4, FBP1, MCM6, CENPS, TMEM205, RGL2, SUMO3, EEF2, FHIP2B, HPDL, HACD3, PPP4R3A, SLC25A10, PMPCB, ACSS3, KIF16B,
SEC22B, CPNE3, ATP5PO, RMND1, CUX1, CNNM4, FCER1G, HEATR6, APRT, PHF12, GLG1, MARCHF5, TTC13, KRT8, WDR73, ECHS1, ADI1, ZHX2, RAB3D, NUBPL, LRRC1, IGSF3, MANBAL, UBE2V1, BRIP1,
GNB2, MPV17L2, POLI, CDH1, OSTC, SLC52A2, TPCN1, BARD1, THAP2, NDUFA6, CORO1B, CRABP2, TBX3, MT-ATP6, USP40
